# normal cellular phosphatidylserine level

Organism: Schizosaccharomyces pombe
Source: PomBase single-locus phenotype annotations

A cell phenotype observed in the vegetative growth phase of the life cycle in which the amount of phosphatidylserine measured in a cell is normal (i.e. indistinguishable from wild type).

Genes whose perturbation gives this phenotype (1):
- mga2 (IPT/TIG ankyrin repeat-containing transcription regulator): mga2delta (deletion, Substance quantification) PMID:27053105; mga2delta (deletion, Substance quantification) PMID:42562571

Identifier: FYPO:0005589
Synonyms: normal cellular phosphatidylserine level during vegetative growth; normal cellular PS level
Parent terms: is a normal level of substance in cell during vegetative growth
